ST7-AS2
Homo sapiens, Enrichr library lncHUB lncRNA Co-Expression

Set type: genes whose expression correlates most with the named gene across public RNA-seq samples
Resource: https://amp.pharm.mssm.edu/lnchub/

Genes (100):
ADAMTS9, AFG2A, AGO2, AKAP13, ALMS1, ANKRD61, ARID2, ASB18, CCDC144A, CCDC144NL, CCN4, CDR1, CLDN20, CNTN3, COL25A1, DCHS2, EBLN2, ELOA2, ELOA3BP, ELOA3DP, ELOA3P, EVI5, FAT3, FAT4, FBXL13,
GJA9, GPR52, GXYLT1, H1-4, H2AC14, H2BC11, H2BC13, H2BC14, H2BC15, H2BC17, H2BC18, H2BC7, H3C1, H3C4, H4C1, H4C2, H4C5, HELZ, IGSF10, IL17RD, KIAA1328, MARCOL, MBD5, MET, MGA,
MMP16, MPDZ, MTRNR2L8, MTX3, OCLM, ODAD2, OR10D3, OR2D2, OR6A2, OR8B4, OR8B8, OR8D2, PCDH18, PIGL, POU5F2, RAD54L2, RBM15, SHPRH, SLC9C1, ST7, TAS2R13, TAS2R19, TAS2R20, TAS2R30, TAS2R31,
TAS2R39, TAS2R43, TAS2R46, TAS2R50, TEX47, TSHZ2, TYW5, USP22, VPS13B, WDPCP, WDR73, YAF2, ZBED4, ZBED6, ZFHX4, ZNF124, ZNF236, ZNF286A, ZNF407, ZNF460, ZNF462, ZNF624, ZNF717, ZNF805, ZSCAN23
